Herpetic meningoencephalitis
Homo sapiens, DisGeNET, all sources

UMLS: C0019385
Class: Disease or Syndrome

Score 0.3 or more (6):
- TLR3 (toll like receptor 3)
- TRAF3 (TNF receptor associated factor 3)
- UNC93B1 (unc-93B1 regulator of TLR signaling)
- TICAM1 (TIR domain containing adaptor molecule 1)
- IRF3 (interferon regulatory factor 3)
- TBK1 (TANK binding kinase 1)
